# polarized

Organism: Homo sapiens
Source: Harmonizome dataset Phosphosite Textmining Biological Term Annotations
Set type: biological term
Association: protein-biological term associations by occurrence of biological term in abstracts of publications describing phosphosite on protein
Measurement: association by text-mining

Genes (69):
AAK1, ACTN1, ACTN4, AKT1, APP, AQP2, AQP4, AQP5, ARHGDIA, ATP6V1A, ATP7A, BEST1, CAV1, CD226, CD247, CD44, CEACAM1, CFL1, CSF1R, DNM1, DPYSL2, DYNLT1, EGFR, ERBB2, EZR,
F11R, FSCN1, GSK3B, HSPA5, ICAM3, INPPL1, ITGB4, LGALS3, LLGL1, LLGL2, MACF1, MAP2K1, MAPK1, MAPK3, MARK2, MARK3, MYH9, MYL12B, MYL9, NEDD4L, NEUROG2, NHERF1, NUMB, PANX2, PI4KB,
PIK3R1, PIP5K1C, PTK2, PXN, RAB11FIP5, RAB3IP, RHBG, RPS6KA1, SDCBP, SLC28A2, SRC, SSH1, STAT1, STAT3, STAT5A, STK38, TJP1, TUBGCP6, WASL
